Gastric Chief Cells
Homo sapiens, Enrichr library PanglaoDB Augmented 2021

Set type: marker genes of a cell type
Resource: https://panglaodb.se/

Genes (109):
- TSPAN8 (tetraspanin 8)
- KCNQ1 (potassium voltage-gated channel subfamily Q member 1)
- PRSS8 (serine protease 8)
- PRR15L (proline rich 15 like)
- PRSS22 (serine protease 22)
- GJB1 (gap junction protein beta 1)
- CHIA (chitinase acidic)
- SLC44A4 (solute carrier family 44 member 4)
- CLDN3 (claudin 3)
- MAP7 (microtubule associated protein 7)
- CEACAM6 (CEA cell adhesion molecule 6)
- ACE2 (angiotensin converting enzyme 2)
- ALS2CL (ALS2 C-terminal like)
- SPINT1 (serine peptidase inhibitor, Kunitz type 1)
- EGFR (epidermal growth factor receptor)
- SLC44A3 (solute carrier family 44 member 3)
- POU2AF3 (POU class 2 homeobox associating factor 3)
- RAB3D (RAB3D, member RAS oncogene family)
- PRKCZ (protein kinase C zeta)
- IRF6 (interferon regulatory factor 6)
- CDC50B (cell division cycle 50 P4-ATPase accessory subunit B)
- ANPEP (alanyl aminopeptidase, membrane)
- AZGP1 (alpha-2-glycoprotein 1, zinc-binding)
- PPL (periplakin)
- CDH1 (cadherin 1)
- ELF3 (E74 like ETS transcription factor 3)
- KDF1 (keratinocyte differentiation factor 1)
- AP1M2 (adaptor related protein complex 1 subunit mu 2)
- STARD10 (StAR related lipid transfer domain containing 10)
- IL20RA (interleukin 20 receptor subunit alpha)
- BICDL2 (BICD family like cargo adaptor 2)
- MYH14 (myosin heavy chain 14)
- MAL2 (mal, T cell differentiation protein 2)
- CYP4F12 (cytochrome P450 family 4 subfamily F member 12)
- PLEKHA6 (pleckstrin homology domain containing A6)
- MANSC1 (MANSC domain containing 1)
- PCDH1 (protocadherin 1)
- ARHGEF5 (Rho guanine nucleotide exchange factor 5)
- DSP (desmoplakin)
- ADRA2A (adrenoceptor alpha 2A)
- KIF12 (kinesin family member 12)
- LEP (leptin)
- EPHB3 (EPH receptor B3)
- SLCO2A1 (solute carrier organic anion transporter family member 2A1)
- FGFR2 (fibroblast growth factor receptor 2)
- CBLC (Cbl proto-oncogene C)
- LMTK1 (lemur tail kinase 1)
- SCNN1A (sodium channel epithelial 1 subunit alpha)
- RBBP8NL (RBBP8 N-terminal like)
- HSD11B2 (hydroxysteroid 11-beta dehydrogenase 2)
- ALDH2 (aldehyde dehydrogenase 2 family member)
- FAAH (fatty acid amide hydrolase)
- SH3BGRL2 (SH3 domain binding glutamate rich protein like 2)
- CHRM3 (cholinergic receptor muscarinic 3)
- ERBB2 (erb-b2 receptor tyrosine kinase 2)
- DSC2 (desmocollin 2)
- TMC4 (transmembrane channel like 4)
- LLGL2 (LLGL scribble cell polarity complex component 2)
- FA2H (fatty acid 2-hydroxylase)
- PLEKHG3 (pleckstrin homology and RhoGEF domain containing G3)
- VIPR1 (vasoactive intestinal peptide receptor 1)
- CDS1 (CDP-diacylglycerol synthase 1)
- B3GNT3 (UDP-GlcNAc:betaGal beta-1,3-N-acetylglucosaminyltransferase 3)
- PDZK1IP1 (PDZK1 interacting protein 1)
- MPZL2 (myelin protein zero like 2)
- LAD1 (ladinin 1)
- CAMSAP3 (calmodulin regulated spectrin associated protein family member 3)
- CD24 (CD24 molecule)
- SOWAHB (sosondowah ankyrin repeat domain family member B)
- OVOL2 (ovo like zinc finger 2)
- RAB25 (RAB25, member RAS oncogene family)
- ARHGEF10L (Rho guanine nucleotide exchange factor 10 like)
- SLC5A9 (solute carrier family 5 member 9)
- LGR5 (leucine rich repeat containing G protein-coupled receptor 5)
- HMGCS2 (3-hydroxy-3-methylglutaryl-CoA synthase 2)
- SLPI (secretory leukocyte peptidase inhibitor)
- FAM3D (FAM3 metabolism regulating signaling molecule D)
- AGR2 (anterior gradient 2, protein disulphide isomerase family member)
- S100A14 (S100 calcium binding protein A14)
- C1orf210 (chromosome 1 open reading frame 210)
- LCN2 (lipocalin 2)
- EPPK1 (epiplakin 1)
- CLDN4 (claudin 4)
- VWA2 (von Willebrand factor A domain containing 2)
- CRB3 (crumbs cell polarity complex component 3)
- GPRIN2 (G protein regulated inducer of neurite outgrowth 2)
- ERBB3 (erb-b2 receptor tyrosine kinase 3)
- CNKSR1 (connector enhancer of kinase suppressor of Ras 1)
- TMEM45B (transmembrane protein 45B)
- TMEM125 (transmembrane protein 125)
- SELENBP1 (selenium binding protein 1)
- NHERF4 (NHERF family PDZ scaffold protein 4)
- ST14 (ST14 transmembrane serine protease matriptase)
- PPP1R1B (protein phosphatase 1 regulatory inhibitor subunit 1B)
- CAPN13 (calpain 13)
- TMPRSS2 (transmembrane serine protease 2)
- TPPP3 (tubulin polymerization promoting protein family member 3)
- C1orf115 (chromosome 1 open reading frame 115)
- C1orf116 (chromosome 1 open reading frame 116)
- ENTPD2 (ectonucleoside triphosphate diphosphohydrolase 2)
- KRT23 (keratin 23)
- ARHGEF16 (Rho guanine nucleotide exchange factor 16)
- ITGB4 (integrin subunit beta 4)
- BHLHA15 (basic helix-loop-helix family member a15)
- TJP3 (tight junction protein 3)
- EFNA1 (ephrin A1)
- TFF3 (trefoil factor 3)
- HID1 (HID1 domain containing)
- ATP2C2 (ATPase secretory pathway Ca2+ transporting 2)
